Organism: Schizosaccharomyces pombe
Source: PomBase single-locus phenotype annotations

Genes whose perturbation gives this phenotype (5):
- cbf11 (DNA-binding transcription factor, CBF1/Su(H)/LAG-1 family Cbf11): cbf11(DBM) (amino_acid_mutation, Not assayed or wild type, transcript expression level) PMID:38780300; cbf11delta (deletion, transcript expression level) PMID:38780300
- cut6 (acetyl-CoA/biotin carboxylase): cut6-promoter-mutant (nucleotide_mutation, Knockdown, transcript expression level) PMID:38780300
- mga2 (IPT/TIG ankyrin repeat-containing transcription regulator): mga2delta (deletion, transcript expression level) PMID:38780300
- tor1 (TORC2 serine/threonine protein kinase Tor1): tor1delta (deletion, transcript expression level) PMID:29632066; tor1delta (deletion, transcript expression level) PMID:19546237
- gad8 (serine/threonine protein kinase (AGC family) Gad8): gad8delta (deletion, transcript expression level) PMID:29632066

Phenotype: decreased level of transport gene mRNA during vegetative growth
A cell phenotype observed in the vegetative growth phase of the life cycle in which the amount of one or more transport RNAs measured in a cell is lower than normal (i.e. lower than observed in wild-type cells). Transport RNAs are transcribed from genes whose products are involved in one or more transport processes.
Identifier: FYPO:0005187
Synonyms: decreased level of transport gene RNA during vegetative growth; decreased level of transport gene transcripts during vegetative growth; reduced level of transport gene mRNA during vegetative growth
Parent terms: is a decreased RNA level during vegetative growth
